# Zfp553 (zinc finger protein 553)

Organism: Mus musculus
Source: DoRothEA, low-confidence levels D and E
Confidence scale: A (highest, curated) to E (lowest, predicted from motifs or co-expression)

Confidence E, positive mode of regulation (478):
1700088E04Rik 2510039O18Rik 5730409E04Rik 6430548M08Rik 9930012K11Rik Aamp Aar2 Abca3 Abcd1 Abhd8 Abt1 Actl10 Actr1a Actr1b Adck2 Adgrl1 Adprs Adrm1 Agfg2 AI837181 Alkbh4 Alkbh5 Amigo1 Ankrd52 Ankrd54
Ap2m1 Ap3d1 Ap5b1 Apbb1 Apeh Apex2 Arfgap2 Asb1 Asb13 Asb6 Atg16l1 Atg9a Atp13a2 Atp6v0d1 Atp6v0e2 Atxn7l3 B3galt6 B3gnt5 B4gat1 Bahd1 Bap1 BC003965 Bcl7b Bcl9 Bloc1s3
Bloc1s4 Borcs6 Brd3os Brms1 Brpf1 C2cd2l Cacfd1 Camta2 Cant1 Cbx6 Cbx7 Ccar2 Ccdc106 Ccdc71 Ccdc92 Ccnq Cd2bp2 Cdc34 Cdc34b Cdca4 Cdipt Cdr2l Cenpb Cep170b Chd4
Chmp1a Chmp6 Chmp7 Chpf2 Chst10 Clba1 Cnp Cnppd1 Coasy Commd5 Creb3 Ctdp1 Ctdsp1 Ctdsp2 Cuedc2 Cyb5r1 D17H6S53E Dab2ip Daxx Dctn2 Dctpp1 Dda1 Ddx54 Deaf1 Def8
Dgcr2 Dgcr8 Dhx30 Dnaaf5 Dnajb12 Dnajc5 Dolk Dpf2 Drap1 Dtnbp1 Edc3 Eef2kmt Eefsec Eid2 Eif1ad Eif2b4 Eif3b Eif4enif1 Eif4h Elac2 Elof1 Elp3 Elp5 Entrep3 Ephb4
Ergic3 Eri3 Esrra Ess2 Exosc4 Extl3 Fadd Fam32a Fam89b Fbrs Fbxw4 Fiz1 Fkbpl Flot2 Foxk2 Foxp4 Ftsj3 Fxr2 Gfer Git1 Gna11 Gorasp2 Gpaa1 Gpank1 Gpatch3
Gpcpd1 Gpkow Gpn2 Grb2 Grk6 Grwd1 Gsk3a Gtf2f1 Gucd1 H2ax Hdac3 Hira Hnrnpul2 Hps6 Hras Hs1bp3 Iffo2 Ilrun Imp3 Imp4 Ints15 Ints5 Ip6k1 Irf2bp1 Isy1
Jade2 Jagn1 Jmjd4 Jmjd8 Kat8 Kctd11 Kctd2 Kdm1a Keap1 Kif1c Klc2 Klhdc3 Klhl26 Klhl42 Kmt5a Krabd3 Lrrc42 Lrrc47 Lrwd1 Lsm10 Lypla2 Lzts3 Maf1 Manbal Map1s
Map7d1 Marchf9 Maz Mbd3 Mcat Mcoln1 Med19 Med22 Men1 Mepce Mgat3 Micall1 Mlf2 Mlst8 Mob3a Mon1a Mrgbp Mrm2 Mrm3 Mrpl10 Mrpl4 Mrpl49 Mrps17 Mrps2 Mrps26
Mul1 Myg1 Nabp2 Nacc2 Naxd Ncbp2as2 Ncs1 Nelfb Nf2 Ninj1 Nob1 Noc2l Nploc4 Nrsn2 Nt5c3b Nudc Orai2 Otud5 P3h4 Pard6a Pars2 Pcnx3 Pdxp Peli3 Pfdn6
Pgap6 Pgp Phf23 Pi4ka Pigq Pip4k2c Pip5k1c Pkn1 Plekhm1 Plekho1 Pmpca Pnpla6 Pold1 Poldip3 Polr2c Polr3h Polrmt Pomgnt1 Pomgnt2 Pop7 Porcn Pou6f1 Ppm1g Ppp1r13b Ppp1r9b
Ppp2r1a Ppp2r5d Ppp5c Ppp6r1 Pqbp1 Prcc Prdm11 Prob1 Prpf19 Prpf31 Prrt3 Pskh1 Psmd4 Psmg3 Ptdss2 Ptges2 Puf60 Pygo2 Pym1 R3hcc1 Rab11fip3 Rab11fip5 Rab3d Rai1 Ranbp3
Rangrf Rasd2 Raver1 Rbm15b Rbm38 Rcc1l Rdh14 Repin1 Retreg2 Ric8a Rilpl1 Riox1 Rmnd5b Rnf113a1 Rnf113a2 Rnf121 Rnf167 Rnf216 Rnf220 Rnf25 Rnf26 Rnf40 Rnps1 Rps6ka4 Rptor
Rpusd1 Rpusd2 Rrp36 Rtcb Sae1 Sall2 Sart1 Scaf1 Scamp3 Scyl1 Sdhaf1 Sdhaf2 Senp3 Sergef Setd1b Sf3b2 Sf3b4 Sgta Siva1 Slc10a3 Slc25a38 Slc27a4 Slc35a2 Slc35b2 Slc4a2
Slc52a2 Slc61a1 Smg5 Smyd5 Snap47 Snapc2 Snph Snx11 Snx17 Sox12 Spata2l Spindoc Spsb2 Srf Srp68 Stoml2 Stub1 Surf2 Syde1 Szrd1 Tab1 Tada3 Taf6 Taf6l Tatdn2
Tbc1d10b Tbc1d25 Tbcc Tbl3 Tbrg4 Tcof1 Tecpr2 Tesk1 Tgif2 Thap11 Thap4 Thap7 Tigd5 Timm22 Timm29 Tle5 Tmem102 Tmem109 Tmem115 Tmem127 Tmem129 Tmem186 Tmem198 Tmem203 Tmem208
Tnfaip8l1 Tnrc18 Tollip Trappc3 Trappc4 Trim11 Trim28 Trim39 Trim47 Trmt61a Tsr3 Tssc4 Tubg1 Tusc2 Txlna Ube2i Ube2j2 Ube2m Ubl4a Ubox5 Ubtf Ubxn6 Uck1 Ufsp1 Unc119b
Urod Usp27x Usp5 Vac14 Vps18 Vps26b Vps4a Vps72 Wdr46 Wdr5 Wipi2 Wiz Ykt6 Yy1 Zbtb22 Zbtb39 Zbtb42 Zbtb45 Zbtb7a Zc3h10 Zcchc24 Zdhhc16 Zer1 Zfp142 Zfp174
Zfp213 Zfp219 Zfp319 Zfp324 Zfp354a Zfp398 Zfp408 Zfp574 Zfp579 Zfp628 Zfp629 Zfp637 Zfp653 Zfp687 Zfp763 Zfp764 Zfp764l1 Zfp768 Zfp777 Zfp786 Zfp853 Zfp865 Zfy1 Zfy2 Zmynd19
Znhit2 Znrd2 Zswim9
